small protein activating enzyme activity (GO:0008641)
Caenorhabditis elegans, WormEnrichr library Coexpression Predicted GO Molecular Function 2018

Set type: genes predicted for the term from their co-expression with genes already linked to it

Genes (108):
abi-1, act-2, air-1, app-1, ari-1.4, asb-1, C17G10.1, cas-2, cdc-25.1, cdc-48.1, cdc-7, cep-1, cgh-1, cpb-3, cpna-3, cyb-2.1, cyb-2.2, cye-1, dhhc-6, drp-1, drsh-1, dscc-1, dsh-2, dut-1, edc-3,
eif-2A, eri-1, erl-1, F40F8.11, F44B9.8, F52B5.2, F56D2.2, fsn-1, gld-3, glh-3, glp-1, gtf-2H3, hat-1, him-3, hira-1, hop-1, hpr-17, icp-1, ima-1, ima-2, imb-2, imb-3, inx-14, K12D12.5, lex-1,
lin-54, marc-3, mct-5, mex-5, mex-6, mre-11, msh-2, msh-6, mut-7, nish-1, npp-10, npp-14, oma-2, orc-1, pam-1, pash-1, pgap-1, pgs-1, plk-1, pold-1, pos-1, puf-3, puf-6, rad-51, rars-2,
rcor-1, rga-3, rpb-3, rpn-1, rpn-2, rpt-1, rpt-5, samp-1, scc-1, sep-1, snpc-1.2, spd-2, spn-4, srgp-1, tag-296, tbcd-1, tbp-1, tdpt-1, tim-1, ubq-1, ufd-3, usp-46, usp28, W04B5.5, wago-1,
wdr-4, wee-1.3, ythc-2, zipt-2.4, zipt-7.1, ZK973.1, zyg-11, zyg-12
